# positive regulation of lens epithelial cell proliferation (GO:2001111)

Organism: Homo sapiens
Source: miEAA, GO Annotations indirect mature

microRNAs (48):
hsa-miR-4760-5p, hsa-miR-940, hsa-miR-550b-2-5p, hsa-miR-4763-3p, hsa-miR-92b-3p, hsa-miR-221-3p, hsa-miR-3689d, hsa-miR-7154-3p, hsa-miR-148b-3p, hsa-miR-539-5p, hsa-miR-21-3p, hsa-miR-765, hsa-miR-339-5p, hsa-miR-4528, hsa-miR-128-3p, hsa-miR-145-5p, hsa-miR-92a-3p, hsa-miR-32-5p, hsa-miR-1271-3p, hsa-miR-25-3p, hsa-miR-8061, hsa-miR-6808-5p, hsa-miR-136-3p, hsa-miR-4698, hsa-miR-766-5p,
hsa-miR-320e, hsa-miR-6851-5p, hsa-miR-376a-5p, hsa-miR-7854-3p, hsa-miR-6893-5p, hsa-miR-6894-5p, hsa-miR-550a-3-5p, hsa-miR-7844-5p, hsa-miR-455-5p, hsa-miR-197-3p, hsa-miR-550a-5p, hsa-miR-367-3p, hsa-miR-6754-5p, hsa-miR-4270, hsa-miR-4441, hsa-miR-505-3p, hsa-miR-212-3p, hsa-miR-3662, hsa-miR-1207-5p, hsa-miR-1252-3p, hsa-miR-122b-3p, hsa-miR-363-3p, hsa-miR-7847-3p
